Organism: Homo sapiens
Source: Harmonizome dataset GeneRIF Biological Term Annotations
Set type: biological term
Association: gene-biological term associations from literature-supported statements describing functions of genes
Measurement: association by literature curation

Genes (53):
- CSF1 (colony stimulating factor 1)
- CXCL8 (C-X-C motif chemokine ligand 8)
- MIR27B (microRNA 27b)
- TNFRSF8 (TNF receptor superfamily member 8)
- MCAM (melanoma cell adhesion molecule)
- COL5A2 (collagen type V alpha 2 chain)
- SFTPD (surfactant protein D)
- TLR4 (toll like receptor 4)
- IL23A (interleukin 23 subunit alpha)
- NOS3 (nitric oxide synthase 3)
- ICAM1 (intercellular adhesion molecule 1)
- IL6 (interleukin 6)
- NOD2 (nucleotide binding oligomerization domain containing 2)
- CXCL1 (C-X-C motif chemokine ligand 1)
- PRDX2 (peroxiredoxin 2)
- VCAM1 (vascular cell adhesion molecule 1)
- MIR210 (microRNA 210)
- AGER (advanced glycosylation end-product specific receptor)
- MMP7 (matrix metallopeptidase 7)
- PLCG1 (phospholipase C gamma 1)
- KIR2DS5 (killer cell immunoglobulin like receptor, two Ig domains and short cytoplasmic tail 5)
- DEFB4A (defensin beta 4A)
- MIR21 (microRNA 21)
- CD28 (CD28 molecule)
- MIR130A (microRNA 130a)
- IL10 (interleukin 10)
- SELE (selectin E)
- MMP8 (matrix metallopeptidase 8)
- MBL2 (mannose binding lectin 2)
- TIMP1 (TIMP metallopeptidase inhibitor 1)
- ADIPOQ (adiponectin, C1Q and collagen domain containing)
- F3 (coagulation factor III, tissue factor)
- SFTPA1 (surfactant protein A1)
- TLR9 (toll like receptor 9)
- SCGB1A1 (secretoglobin family 1A member 1)
- TNF (tumor necrosis factor)
- CHI3L1 (chitinase 3 like 1)
- IL17A (interleukin 17A)
- MPO (myeloperoxidase)
- CXCR3 (C-X-C motif chemokine receptor 3)
- HSPB2 (heat shock protein family B (small) member 2)
- IFNG (interferon gamma)
- FLT1 (fms related receptor tyrosine kinase 1)
- COL5A1 (collagen type V alpha 1 chain)
- MICA (MHC class I polypeptide-related sequence A)
- MUC1 (mucin 1, cell surface associated)
- TNFSF13B (TNF superfamily member 13b)
- TGFB1 (transforming growth factor beta 1)
- TLR2 (toll like receptor 2)
- VEGFA (vascular endothelial growth factor A)
- TPM1 (tropomyosin 1)
- EDN1 (endothelin 1)
- MMP9 (matrix metallopeptidase 9)

Gene set: obliterans
